Transcription factor: GTF2IRD2B (GTF2I repeat domain containing 2B)
Species: Homo sapiens
Database: ChEA3 tissue library, heart
Content: genes co-expressed with the factor in samples of this tissue

Co-expressed genes (300):
LONP2, DIS3L, SMARCA2, KAT6B, EEF2K, AMY2B, ZNF780B, PXMP4, ZNF546, ARHGEF9, VPS8, RALGPS1, PPP1R3B, ZNF44, ZFP3, SCAND2P, DNAAF9, SVIL, FILIP1, ITSN2, MTO1, ZNF75D, ZNF333, LDLRAD4, CACNA1C,
NMNAT1, ZNF615, MPDZ, TRMT9B, PTPN21, PLCL2, SZT2, ZNF529, ZSCAN30, DRC8, GHR, CACNB2, KIF13A, TLN2, SAR1B, FRMD5, ZNF211, DUSP28, QTMAN, ZNF304, TRIM52, FSD2, MGAT5, ANK2, PEX1,
PHKA2, SPG11, ZNF41, NLRC3, ICA1L, PRDM11, ATXN1, MICAL3, ZNF776, NAB1, TBC1D4, ZNF181, HDAC9, RBL2, SATB1, YY1AP1, MYLK3, ERAP1, TTC21B, CPEB3, RASAL2, ZBTB25, DPY19L2P2, ARPIN, ZNF548,
MORC3, INO80D, DMAC2L, DNAJC27, ATE1, FBXW11, FAM13A, PCDHB11, STARD13, MEF2A, FBXO25, SLC20A2, FBXO3, FHOD3, EML1, ZNF17, RNF19A, KRABD2, HERC1, ZNF33A, CLK4, MITF, CIPC, GPHN, GK,
PHLDB2, ZNF283, SETDB2, SLC25A16, SSH2, PPP2R3A, ATP8A1, SGCB, ARSD, HEMK2, NR2C2, ENOSF1, SLC25A27, ZNF527, CTD-2554C21.2, ARK2N, ULK2, LNPEP, EZH1, ALS2, CUL5, CAMK2A, FBH1, DMD, MARCHF8,
ELF2, IFT172, ZFX, ABCB4, PLD1, MYO9A, GARNL3, SLC12A6, STOX2, LRRC57, ZNF559, ZNF37A, MCPH1, RORA, NR3C2, MTSS1, SFMBT1, CNKSR3, KIF1B, TMLHE, MCCC1, CARINH, CH17-472G23.4, FGGY, CORIN,
MPV17L, GIGYF2, ITGA9, CDKL5, FRY, DYRK1A, STRIP2, AGO4, MCM3AP, ZNF704, ZNF549, ZNF793, RNF144A, ZFYVE16, MTARC2, AP000347.2, KBTBD2, ZC3H12C, TSTD2, PAIP2B, UBR3, ABCA5, MYOM1, GUCY1A2, N4BP2L2,
GAS2, ZNF880, TBC1D8, DOP1A, PPARGC1A, ZBTB44, APOL4, SLC16A10, PCCA, ANO5, RAPGEF2, PPP1R3C, PTGR3, VWA8, ASB8, PDLIM5, GCFC2, PPP1R9A, GPATCH2L, RPRD1B, SNX1, ABHD18, ZNF415, FNIP1, XIAP,
SNX13, PARM1, HECTD1, ASXL2, KCNMB1, TMEM170B, AVIL, CLCN6, LNX2, ZNF91, RCOR3, ATOSA, HIVEP2, ASH1L, FOXJ3, USF3, ESRRG, C3orf70, MTHFD2L, SFMBT2, ZXDC, POLK, WASH5P, NNT, LAMA2,
MFSD11, MTUS2, MTR, WDFY3, AFAP1L1, SLK, CAPN7, ZNF790, USP25, SYNJ2BP, STK3, ZNF568, SENP7, KLHL3, BBS2, RAB28, ZNF736, MAGI2, LYSMD1, STAG3L5P, KMT2E, NFIA, PIP5K1B, DPY19L2, SORBS2,
RMDN1, KRIT1, NHLRC3, SPHKAP, ZNF772, MLH3, STK33, CRY2, NDUFS1, MPRIP, RNF150, ACSF3, MIA2, TARS3, RRN3P1, CAPS2, ZNF680, CCDC91, UBE4A, LPP, DDX19A, TNNI3K, LRRFIP1, ANKRD26, ZNF717,
ATG14, ZYG11B, EPM2AIP1, LRRC37A16P, ARMC8, FBXO34, PPP2R5C, TSHZ1, DRC3, RRAGD, ZNF26, ZNF248, AGGF1, NPHP3-ACAD11, LMTK2, ALG9, PDE4D, GPRASP2, ICA1, DYRK3, ZNF662, PHF10, ARL17B, CTNNA3, EPC1
